Organism: Homo sapiens
Source: miEAA, NPInter mature

microRNAs (7):
- hsa-miR-2278
- hsa-miR-4294
- hsa-miR-509-3p
- hsa-miR-383-5p
- hsa-miR-1275
- hsa-miR-4293
- hsa-miR-520a-3p

microRNA set: SNX25
